SNORD116-29 (Homo sapiens): relations recorded in curated interaction databases

SNORD116-29 interacts with ILF3 (BioGRID) [PMID 22751105].